# coronary vasculature development

Organism: Mus musculus
Source: Gene Ontology annotations
Aspect: biological process
Evidence codes: IBA biological aspect of ancestor; IDA direct assay; IEA electronic annotation; IGI genetic interaction; IMP mutant phenotype; TAS traceable author statement

The process whose specific outcome is the progression of the blood vessels of the heart over time, from its formation to the mature structure.

Genes annotated directly (44):
- Abcc9 (ATP-binding cassette, sub-family C member 9): acts upstream of or within, IGI with Kcnj8 PMID:31821173
- Adamts6 (ADAM metallopeptidase with thrombospondin type 1 motif 6): acts upstream of or within, IMP PMID:25807483
- Ap2b1 (adaptor-related protein complex 2, beta 1 subunit): acts upstream of or within, IMP PMID:25807483
- Apela (apelin receptor early endogenous ligand): involved in, IMP PMID:28890073
- Apln (apelin): involved in, IMP PMID:28890073
- Aplnr (apelin receptor): involved in, IMP (occurs in cardiac ventricle) PMID:23603510; IMP PMID:28890073
- Bmp4 (bone morphogenetic protein 4): involved in, IMP (occurs in smooth muscle tissue) PMID:15070745
- Cfc1 (cryptic, EGF-CFC family member 1): acts upstream of or within, IMP PMID:25807483 | involved in, IBA
- Cntrl (centriolin): acts upstream of or within, IMP PMID:25807483
- Cplane1 (ciliogenesis and planar polarity effector 1): acts upstream of or within, IMP PMID:25807483
- Cripto (cripto, EGF-CFC family member): involved in, IBA
- Dctn5 (dynactin 5): acts upstream of or within, IMP PMID:25807483
- Dnm2 (dynamin 2): acts upstream of or within, IMP PMID:25807483
- Dync2h1 (dynein cytoplasmic 2 heavy chain 1): acts upstream of or within, IMP PMID:25807483
- Fuz (fuzzy planar cell polarity protein): acts upstream of or within, IMP PMID:25807483
- Gpc3 (glypican 3): acts upstream of or within, IMP (results in development of heart) PMID:19733558; IMP (results in development of heart blood vessel) PMID:19733558
- Kcnj8 (potassium inwardly-rectifying channel, subfamily J, member 8): acts upstream of or within, IMP PMID:11984590; IMP PMID:17341678; IMP PMID:28893911; IGI with Abcc9 PMID:31821173
- Kif7 (kinesin family member 7): acts upstream of or within, IMP PMID:25807483
- Lrp1 (low density lipoprotein receptor-related protein 1): acts upstream of or within, IMP PMID:25807483 | involved in, IEA
- Lrp2 (low density lipoprotein receptor-related protein 2): acts upstream of or within, IMP PMID:25807483 | involved in, IEA
- Ltbp1 (latent transforming growth factor beta binding protein 1): acts upstream of or within, IMP PMID:25807483
- Megf8 (multiple EGF-like-domains 8): acts upstream of or within, IMP PMID:25807483
- Mmp21 (matrix metallopeptidase 21): acts upstream of or within, IMP PMID:25807483
- Myh10 (myosin, heavy polypeptide 10, non-muscle): acts upstream of or within, IMP PMID:25807483
- Ndst1 (N-deacetylase/N-sulfotransferase (heparan glucosaminyl) 1): acts upstream of or within, IMP PMID:25807483
- Nppb (natriuretic peptide type B): involved in, IDA PMID:33245046
- Pcsk5 (proprotein convertase subtilisin/kexin type 5): acts upstream of or within, IMP PMID:25807483
- Pde2a (phosphodiesterase 2A, cGMP-stimulated): acts upstream of or within, IMP PMID:25807483
- Plxnd1 (plexin D1): acts upstream of or within, IMP PMID:25807483
- Prdm1 (PR domain containing 1, with ZNF domain): acts upstream of or within, IMP PMID:25807483
- Prickle1 (prickle planar cell polarity protein 1): acts upstream of or within, IMP PMID:25807483
- Prok2 (prokineticin 2): involved in, TAS PMID:20299672
- Prokr1 (prokineticin receptor 1): involved in, TAS PMID:20299672
- Ptk7 (PTK7 protein tyrosine kinase 7): acts upstream of or within, IMP PMID:25807483
- Robo1 (roundabout guidance receptor 1): acts upstream of or within, IMP PMID:25807483
- Smad6 (SMAD family member 6): acts upstream of or within, IMP PMID:25807483
- Smarca4 (SWI/SNF related, matrix associated, actin dependent regulator of chromatin, subfamily a, member 4): acts upstream of or within, IMP PMID:25807483
- Snx17 (sorting nexin 17): acts upstream of or within, IMP PMID:25807483
- Sufu (SUFU negative regulator of hedgehog signaling): acts upstream of or within, IMP PMID:25807483
- Tab1 (TGF-beta activated kinase 1/MAP3K7 binding protein 1): acts upstream of or within, IMP PMID:25807483
- Tgfbr3 (transforming growth factor, beta receptor III): involved in, TAS PMID:20299672
- Vegfb (vascular endothelial growth factor B): acts upstream of or within, IMP PMID:10666423
- Wt1 (WT1 transcription factor): involved in, TAS PMID:20299672
- Zbtb14 (zinc finger and BTB domain containing 14): acts upstream of or within, IMP PMID:25807483

Further genes annotated to more specific terms (37):
- Abcg2 (ATP binding cassette subfamily G member 2 (Junior blood group))
- Ace (angiotensin I converting enzyme)
- Angpt1 (angiopoietin 1)
- Arid2 (AT-rich interaction domain 2)
- Ctnnb1 (catenin beta 1)
- Epo (erythropoietin)
- Epor (erythropoietin receptor)
- Fgf1 (fibroblast growth factor 1)
- Fgf2 (fibroblast growth factor 2)
- Fgf9 (fibroblast growth factor 9)
- Fgfr1 (fibroblast growth factor receptor 1)
- Fgfr2 (fibroblast growth factor receptor 2)
- Gata4 (GATA binding protein 4)
- Gata6 (GATA binding protein 6)
- Hand2 (heart and neural crest derivatives expressed 2)
- Hey2 (hairy/enhancer-of-split related with YRPW motif 2)
- Mesp1 (mesoderm posterior 1)
- Mir143 (microRNA 143)
- Mir145a (microRNA 145a)
- Myocd (myocardin)
- Notch1 (notch 1)
- Nrp1 (neuropilin 1)
- Pbrm1 (polybromo 1)
- Pdgfb (platelet derived growth factor subunit B)
- Pdgfrb (platelet derived growth factor receptor, beta polypeptide)
- Rxra (retinoid X receptor alpha)
- Sec24b (SEC24 homolog B, COPII coat complex component)
- Setd2 (SET domain containing 2)
- Sgcd (sarcoglycan, delta (dystrophin-associated glycoprotein))
- Shh (sonic hedgehog signaling molecule)
- Spred1 (sprouty protein with EVH-1 domain 1, related sequence)
- Srf (serum response factor)
- Tbx1 (T-box 1)
- Tgfbr1 (transforming growth factor, beta receptor I)
- Vangl2 (VANGL planar cell polarity 2)
- Vegfa (vascular endothelial growth factor A)
- Zfpm2 (zinc finger protein, multitype 2)

Identifier: GO:0060976
Synonyms: cardiac blood vessel development; cardiac vasculature development; coronary blood vessel development; heart blood vessel development; heart vasculature development
Parent terms: is a blood vessel development; part of heart development
Child terms with annotated genes: heart capillary growth (1); cardiac vascular smooth muscle cell differentiation (16); coronary vasculature morphogenesis (32)
